Disease: Meckel syndrome 10
Species: Homo sapiens
Database: Alliance of Genome Resources disease annotations
Description: A Meckel syndrome that has material basis in homozygous or compound heterozygous mutation in the B9D2 gene on chromosome 19q13.
Identifier: DOID:0061295
Synonyms: Meckel syndrome, type 10; MKS10
Parent terms: is a autosomal recessive disease; is a Joubert syndrome; is a Meckel syndrome
Evidence codes: IAGP association of genotype and phenotype

Associated genes (1):
- B9D2 (B9 domain containing 2): implicated, IAGP
